Organism: Drosophila melanogaster
Source: FlyEnrichr library GO Biological Process GeneRIF Predicted zscore
Set type: genes predicted for the term from their co-expression with genes already linked to it

Genes (82):
- AP-2alpha (Adaptor Protein complex 2, alpha subunit)
- Asx (Additional sex combs)
- Axn (Axin)
- boss (bride of sevenless)
- bs (blistered)
- Ca-alpha1D (Ca[2+]-channel protein alpha[[1]] subunit D)
- cac (cacophony)
- Calx (Na/Ca-exchange protein)
- CanA1 (Calcineurin A1)
- chif (chiffon)
- cno (canoe)
- Cnot4 (CCR4-NOT transcription complex subunit 4)
- crb (crumbs)
- CycA (Cyclin A)
- DAAM (Dishevelled Associated Activator of Morphogenesis)
- Dab (Disabled)
- dco (discs overgrown)
- DCTN1-p150 (Dynactin 1, p150 subunit)
- didum (dilute class unconventional myosin)
- DMAP1 (DNA methyltransferase 1 associated protein 1)
- dnr1 (defense repressor 1)
- dom (domino)
- DopEcR (Dopamine/Ecdysteroid receptor)
- elg1 (enhanced level of genomic instability 1)
- EndoA (Endophilin A)
- esc (extra sexcombs)
- Fife (fife)
- flfl (falafel)
- ftz-f1 (ftz transcription factor 1)
- fzy (fizzy)
- GluClalpha (Glutamate-gated chloride channel subunit alpha)
- gwl (greatwall)
- hppy (happyhour)
- Ir84a (Ionotropic receptor 84a)
- Jarid2 (Jumonji, AT rich interactive domain 2)
- Letm1 (Leucine zipper and EF-hand containing transmembrane protein 1)
- LIMK1 (LIM domain kinase 1)
- mbt (mushroom bodies tiny)
- milt (milton)
- mod(mdg4) (modifier of mdg4)
- mon2 (monensin sensitivity 2)
- na (narrow abdomen)
- NaCP60E (Na channel protein 60E)
- Nmdar1 (NMDA receptor 1)
- nompC (no mechanoreceptor potential C)
- Nopp140 (Nopp140)
- NSD (Nuclear receptor binding SET domain protein)
- oc (ocelliless)
- okr (okra)
- Or49a (Odorant receptor 49a)
- otu (ovarian tumor)
- oxt (peptide O-xylosyltransferase)
- pasha (partner of drosha)
- Pi4KIIIalpha (Phosphatidylinositol 4-kinase III alpha)
- Piezo (piezo)
- psq (pipsqueak)
- pyd (polychaetoid)
- qvr (quiver)
- ras (raspberry)
- retn (retained)
- RhoGAP100F (Rho GTPase activating protein at 100F)
- rtp (retinophilin)
- RyR (Ryanodine receptor)
- sca (scabrous)
- sdk (sidekick)
- sdt (stardust)
- slo (slowpoke)
- smg (smaug)
- Spt5 (Spt5)
- ssx (sister-of-Sex-lethal)
- su(Hw) (suppressor of Hairy wing)
- syd (sunday driver)
- Tao (Tao)
- tay (tay bridge)
- Top1 (Topoisomerase 1)
- tor (torso)
- trbl (tribbles)
- tutl (turtle)
- unc79 (uncoordinated 79)
- unc80 (uncoordinated 80)
- Vav (Vav guanine nucleotide exchange factor)
- wisp (wispy)

Gene set: circadian regulation of gene expression (GO:0032922)
